Organism: Homo sapiens
Source: ChEA3 tissue library, urinary
Content: genes co-expressed with the factor in samples of this tissue

Co-expressed genes (300):
DMRTA2 BARHL2 MPP2 GATA6 DLX4 JPH3 EPOP GATA4 EDC3 MNX1 RASL10B LHX2 BRSK2 TLX3 CKB HTR6 GBX1 RP11-578F21.10 RPS2P46 ENTREP3 MDC1 RIMS4 ZNF689 REEP2 GEMIN4
SYT3 NEUROG2 CERS1 PITX3 PTF1A ALKBH5 DPYSL5 HAND1 ISL2 CDX2 NT5C3B MAPK8IP2 ENO1 NKX2-5 IGF2BP1 NKX2-8 PCDH19 FZD9 TBXT SLFN11 ESPL1 BHLHE23 RAX SP9 RNF40
LBX1 PDXP KDM5C ZNF503 NLE1 DIRAS1 SLIT2 PRPF8 XRCC3 CSK DAXX INTS14 TLE3 CDT1 SMC1A DNAAF5 GRK6 SNAP47 E2F1 PRRC2A UBE2O MCM7 EEF2 KHSRP LINC02693
PRRT4 HELT BCORL1 FNDC8 SLAIN1 RDM1 CFC1 ZNF282 CDC25A LRRC47 RP11-452G18.2 FOXG1 AGBL5 EIF4A3 KCNC1 ICMT HDHD5 TOP3A ABT1 RADX FBLL1 SMIM45 NOC2L SENP3 TAF5
SUV39H1 RP11-927P21.9 FOXB1 PRC1 SMOC1 XRCC6 ZNF768 ZNF687 DHX16 MCM2 DHFR CDCA5 RBM42 DHX30 DPF1 TPI1P1 FTLP12 HMX1 CENPU SPINK2 LLGL1 EFTUD2 CCT7 NCAPD3 MAZ
IGKV1OR1-1 PARP1 C22orf46P HIRIP3 BCOR ELOVL4 KPNB1 NCAPH RP11-66N11.6 ZKSCAN8P2 NCAPD2 POLG SNRPB BYSL ADCY1 MLNR CHAF1A SETD1A COPS3 PRMT5 SPEM1 SLC35F1 BIRC5 NALF2 NPTX1
MIF ZNF777 DCLRE1B CDKN2C GPR101 RPA1 KRTAP19-1 CIAO1 RP11-108F13.2 KLHDC3 RAVER1 TUBG1 UBE2S CDC6 MMD2 PFAS ASPNAT ADCK2 RAC3 BAG6 MBD3 CBX2 NKX2-4 LRFN1 KIF26A
ESS2 TPI1 SLC10A4 GTPBP3 GTSE1 NT5C1A PELP1 HDDC3 RP11-251G23.2 EN2 E2F2 LRP3 CDK16 XTBD1 RPL8 SBF1 RFC2 GLO1 PSMD3 FBL SUPT6H CHERP ARHGDIA CNNM3 GDF1
FNDC10 MCM3 MIEF1 C1QBP HIRA MYBL2 PPP4C NME4 SRP68 NKX3-2 FOXC1 MCM10 THAP10 MTHFD1 UBE2M CCDC140 HROB RRP7A TMEM198 LRWD1 TIPIN RPS2 JAKMIP1 TRIP13 VSX2
CMTR1 USP39 URAD MRPL12 BTBD6 MIF4GD U2AF2 TP73 AKIRIN2 RP11-545G3.2 NABP2 ACLY ERAL1 PPP5C SSRP1 TCOF1 TIGD3 TRIM28 HASPIN AP001331.1 TMEM121 WNT10B NPPC ELK1 CDC23
ADAT3 RNASEH2A AARS2 ALYREF BLMH CTD-2012J19.2 FOXM1 HOXD13 PGAM1 FEN1 FXR2 YWHAE MPI IRF2BP1 HCN2 TICRR UNG TACC3 SPEN UBE2J2 MANEAL MED24 FEV SOWAHD FANCI
AHRR DHRS13 SNRNP200 HOXC13 GALR3 FOXK2 ARHGDIG PPM1E LMNB1 PDCD2L RPRM CENPV ZBTB12 TAF5L MLST8 ARRB2 HCFC1 KIF7 PLK1 MSX2P1 TMEM201 SCML2 PHF13 WBP11 RP11-536C10.19

Transcription factor: HMX3 (H6 family homeobox 3)
